microRNA set: regulation of protein autophosphorylation
Species: Homo sapiens
Database: miEAA, miRPathDB GO Biological process mature

microRNAs (9):
hsa-miR-29b-3p, hsa-miR-200b-3p, hsa-miR-205-5p, hsa-miR-429, hsa-miR-203a-3p, hsa-miR-200c-3p, hsa-miR-141-3p, hsa-miR-200a-3p, hsa-miR-4678
